Organism: Pseudomonas aeruginosa PAO1
Source: Gene Ontology annotations
Aspect: biological process
Evidence codes: IBA biological aspect of ancestor

Genes annotated directly (1):
- PA5249 (hypothetical protein): involved in, IBA

GO term: L-homoserine transmembrane transport
The directed movement of homoserine, alpha-amino-gamma-hydroxybutyric acid, an intermediate in the biosynthesis of cystathionine, threonine and methionine, into, out of or within a cell, or between cells, by means of some agent such as a transporter or pore.
Identifier: GO:0042968
Parent terms: is a neutral amino acid transport; is a L-alpha-amino acid transmembrane transport
